arginase activity
Drosophila melanogaster, Gene Ontology annotations

Catalysis of the reaction: L-arginine + H2O = L-ornithine + urea.

Identifier: GO:0004053
Parent terms: is a hydrolase activity, acting on carbon-nitrogen (but not peptide) bonds, in linear amidines
Aspect: molecular function
Evidence codes: IBA biological aspect of ancestor; IEA electronic annotation; ISS sequence or structural similarity

Genes annotated directly (1):
- arg (arginase): enables, IEA; ISS; IBA
